Organism: Gallus gallus
Source: Gene Ontology annotations
Aspect: biological process
Evidence codes: IEA electronic annotation

Genes annotated directly (2):
- CARMIL1 (capping protein regulator and myosin 1 linker 1): involved in, IEA
- RLTPR (RGD motif, leucine rich repeats, tropomodulin domain and proline-rich containing): involved in, IEA

Further genes annotated to more specific terms (15):
CYFIP1, PLCE1, VIL1, TWF2, PIK3R1, ENPP2, SRC, CORO1B, WASF2, MSTN, RAC2, RREB1, NCKAP1, ARPC2, CDC42

GO term: positive regulation of lamellipodium organization
Any process that activates or increases the frequency, rate or extent of lamellipodium organization.
Identifier: GO:1902745
Synonyms: up regulation of lamellipodium organization; up-regulation of lamellipodium organization; upregulation of lamellipodium organization
Parent terms: is a positive regulation of cell projection organization; is a regulation of lamellipodium organization
Regulates: positively regulates lamellipodium organization
Child terms with annotated genes: positive regulation of lamellipodium assembly (11); positive regulation of lamellipodium morphogenesis (5)
